# postsynaptic membrane assembly

Organism: Macaca mulatta
Source: Gene Ontology annotations
Aspect: biological process
Evidence codes: IBA biological aspect of ancestor; IEA electronic annotation; ISS sequence or structural similarity

The aggregation, arrangement and bonding together of a set of components to form a postsynaptic membrane, a specialized area of membrane facing the presynaptic membrane on the tip of the nerve ending and separated from it by a minute cleft (the synaptic cleft).

Genes annotated directly (4):
- LRP4 (LDL receptor related protein 4): involved in, IEA; ISS
- NLGN1 (neuroligin 1): involved in, IEA
- NLGN2 (neuroligin 2): involved in, IEA
- NLGN3 (neuroligin 3): involved in, IBA

Further genes annotated to more specific terms (1):
CDH2

Identifier: GO:0097104
Synonyms: post-synaptic membrane assembly
Parent terms: is a postsynaptic membrane organization; is a membrane assembly; part of postsynapse assembly
Child terms with annotated genes: neuroligin clustering involved in postsynaptic membrane assembly (1)
